phagosome maturation
Homo sapiens, Gene Ontology annotations

A process that is carried out at the cellular level which results in the arrangement of constituent parts of a phagosome within a cell. Phagosome maturation begins with endocytosis and formation of the early phagosome and ends with the formation of the hybrid organelle, the phagolysosome.

Identifier: GO:0090382
Parent terms: is a organelle organization
Child terms with annotated genes: phagolysosome assembly (16); phagosome acidification (6)
Aspect: biological process
Evidence codes: IDA direct assay; IEA electronic annotation; IMP mutant phenotype; ISS sequence or structural similarity; TAS traceable author statement

Genes annotated directly (11):
- MTMR4 (myotubularin related protein 4): involved in, IMP PMID:31543504
- MCOLN1 (mucolipin TRP cation channel 1): involved in, IDA PMID:27623384; IEA
- RAB34 (RAB34, member RAS oncogene family): involved in, IMP PMID:21255211
- MREG (melanoregulin): involved in, ISS; IEA
- RAB32 (RAB32, member RAS oncogene family): involved in, IMP PMID:21255211
- PIKFYVE (phosphoinositide kinase, FYVE-type zinc finger containing): involved in, IDA PMID:27623384
- RAB43 (RAB43, member RAS oncogene family): involved in, IMP PMID:21255211
- RAB14 (RAB14, member RAS oncogene family): involved in, IEA; ISS
- SLC9A9 (solute carrier family 9 member A9): involved in, IEA
- RAB7A (RAB7A, member RAS oncogene family): involved in, TAS PMID:19392663
- RAB31 (RAB31, member RAS oncogene family): involved in, IMP PMID:21255211

Further genes annotated to more specific terms (15):
- RAB38 (RAB38, member RAS oncogene family)
- PLA2G5 (phospholipase A2 group V)
- VIPAS39 (VPS33B interacting protein, apical-basolateral polarity regulator, spe-39 homolog)
- CORO1A (coronin 1A)
- SYT7 (synaptotagmin 7)
- RAB20 (RAB20, member RAS oncogene family)
- RAB39A (RAB39A, member RAS oncogene family)
- SLC4A7 (solute carrier family 4 member 7)
- SLAMF8 (SLAM family member 8)
- TMEM175 (transmembrane protein 175)
- RAB7B (RAB7B, member RAS oncogene family)
- VPS33B (VPS33B late endosome and lysosome associated)
- ARL8B (ARF like GTPase 8B)
- CLN3 (CLN3 lysosomal/endosomal transmembrane protein, battenin)
- SRPX (sushi repeat containing protein X-linked)
